Organism: Homo sapiens
Source: Gene Ontology annotations
Aspect: biological process
Evidence codes: IBA biological aspect of ancestor; IDA direct assay; IEA electronic annotation

Genes annotated directly (5):
- ALDH1A3 (aldehyde dehydrogenase 1 family member A3): involved in, IBA
- ALDH1A1 (aldehyde dehydrogenase 1 family member A1): involved in, IBA
- CYP1A1 (cytochrome P450 family 1 subfamily A member 1): involved in, IEA
- DHRS9 (dehydrogenase/reductase 9): involved in, IDA PMID:11304534; IBA
- ALDH1A2 (aldehyde dehydrogenase 1 family member A2): involved in, IBA

GO term: 9-cis-retinoic acid biosynthetic process
The chemical reactions and pathways resulting in the formation of 9-cis-retinoic acid, a metabolically active vitamin A derivative.
Identifier: GO:0042904
Synonyms: 9-cis-retinoic acid anabolism; 9-cis-retinoic acid biosynthesis; 9-cis-retinoic acid formation; 9-cis-retinoic acid synthesis
Parent terms: is a retinoic acid biosynthetic process; is a 9-cis-retinoic acid metabolic process
